Organism: Homo sapiens
Source: Probes & Drugs

Targets (6):
- ALDH1A1 (aldehyde dehydrogenase 1 family member A1): biochemical pActivity 4.6
- CTPS1 (CTP synthase 1): inhibitor
- GGCT (gamma-glutamylcyclotransferase): inhibitor; biochemical pActivity 6.15
- KDM4E (lysine demethylase 4E): biochemical pActivity 4.4
- SMN1 (survival of motor neuron 1, telomeric): biochemical pActivity 5.25
- TP53 (tumor protein p53): biochemical pActivity 4.95

Compound: ACIVICIN
